Gene list: mitotic G2 DNA damage checkpoint signaling
Species: Homo sapiens
Database: Harmonizome dataset GO Biological Process Annotations 2023
Description: A mitotic cell cycle checkpoint that detects and negatively regulates progression through the G2/M transition of the cell cycle in response to DNA damage. (Gene Ontology, GO_0007095)
Link: http://amigo.geneontology.org/amigo/term/GO_0007095
Set type: biological process
Association: gene-biological process associations from curated gene annotations
Measurement: association by literature curation

Genes (31):
- ABRAXAS1 (abraxas 1, BRCA1 A complex subunit)
- ATM (ATM serine/threonine kinase)
- BABAM1 (BRISC and BRCA1 A complex member 1)
- BABAM2 (BRISC and BRCA1 A complex member 2)
- BLM (BLM RecQ like helicase)
- BRCA1 (BRCA1 DNA repair associated)
- BRSK1 (BR serine/threonine kinase 1)
- CDC14B (cell division cycle 14B)
- CDK1 (cyclin dependent kinase 1)
- CDK5RAP3 (CDK5 regulatory subunit associated protein 3)
- CDKN1A (cyclin dependent kinase inhibitor 1A)
- CHEK1 (checkpoint kinase 1)
- CLSPN (claspin)
- DEPDC1B (DEP domain containing 1B)
- DONSON (DNA replication fork stabilization factor DONSON)
- FOXN3 (forkhead box N3)
- FZR1 (fizzy and cell division cycle 20 related 1)
- MRE11 (MRE11 double strand break repair nuclease)
- MRNIP (MRN complex interacting protein)
- NBN (nibrin)
- NOP53 (NOP53 ribosome biogenesis factor)
- PLK1 (polo like kinase 1)
- RINT1 (RAD50 interactor 1)
- TAOK1 (TAO kinase 1)
- TAOK2 (TAO kinase 2)
- TAOK3 (TAO kinase 3)
- TICRR (TOPBP1 interacting checkpoint and replication regulator)
- TNFSF13B (TNF superfamily member 13b)
- TOPBP1 (DNA topoisomerase II binding protein 1)
- TRIM39 (tripartite motif containing 39)
- UIMC1 (ubiquitin interaction motif containing 1)
